coronary artery stenosis
Mus musculus, Mouse Genome Informatics, Mammalian Phenotype annotations of single-gene genotypes

abnormal narrowing or constriction of any of the blood vessels supplying the heart

Identifier: MP:0003024
Synonyms: coronary artery disease
Parent terms: is a abnormal coronary artery morphology; is a artery stenosis

Genes whose perturbation gives this phenotype (1):
- Sgcd (sarcoglycan, delta (dystrophin-associated glycoprotein)): Sgcd<tm1Kcam>/Sgcd<tm1Kcam> PMID:10481911
